Organism: Homo sapiens
Source: Harmonizome dataset GO Biological Process Annotations
Set type: biological process
Association: gene-biological process associations from curated gene annotations
Measurement: association by literature curation

Genes (33):
ERBB4, RBP4, TBX5, NOTCH1, NOG, WNT2, TGFBR2, COL14A1, TBX2, MEF2C, FGFR1, SAV1, GJA1, FGF2, ADRB1, NKX2-5, GATA4, TP73, CCNB1, FGF9, HEY2, CAV3, CDK1, FGFR2, PI16,
AKAP6, GATA6, FGF20, BMP10, TBX20, GSK3A, HDAC2, RBPJ

Gene set: regulation of cardiac muscle tissue growth
Any process that modulates the frequency, rate or extent of cardiac muscle growth. (Gene Ontology, GO_0055021)
Link: http://amigo.geneontology.org/amigo/term/GO:0055021
